Organism: Homo sapiens
Source: ChEA3 tissue library, lymphatic
Content: genes co-expressed with the factor in samples of this tissue

Co-expressed genes (300):
KCNQ4, GLYATL2, MKX, RNF130, KLHL13, IRX6, SLN, RARRES2, RPL28, OSMR, CD81, RPS16, PABPN1L, RP11-296A16.1, ZNF833P, HFM1, DEFB124, EBF3, S100A6, RP11-146E13.5, C3, RASGEF1C, ASIP, EPO, FAIM2,
SPMIP6, TH, INMT-MINDY4, FRMPD4, RP11-497J7.2, ARPC4-TTLL3, FGF16, MYL2, RP5-874C20.8, TMEM59, RP11-730G20.2, S100A9, AMPD1, VASP, PFN4, IGHV5-51, RP11-578F21.6, IGLV8-61, SYN1, LA16C-60H5.7, PTPRN, TRAV16, UBE2M, PGC, TMEM255A,
PPP1R3F, ZNF34, ANXA11, GEM, GSTP1, PRDX5, MCF2, C7, SLC4A3, TRDN, AUP1, MAP7D1, DNAAF11, TJAP1, ADGRB3, STX4, PARP6, GRIK5, XPNPEP2, CFAP46, NEK11, FKBP7, HS3ST2, AMPH, ATN1,
IL20RA, FAM13C, KLHL30, LRRC23, ZNF239, MFGE8, PRPH, EIF1, NMB, SH3GL1P3, LGALS12, UNC45B, TRIM63, SERPINF1, RP11-343C2.11, CLASRP, NUPR1, RNF167, PSD, FUBP3, IFT27, BEGAIN, PLCG1, FCN3, CRIP2,
TREM2, MTIF3, MAPRE3, C11orf52, TEX264, PTOV1, CORO2B, GFAP, PPIB, EFHB, RIMS4, LYG1, ARHGAP44, TRIP10, ASB9, GAL3ST1, SGSM3, TMIGD3, RNF112, SPAG4, TRAV8-2, RNF25, ILKAP, ACTN2, GRIP1,
FAM149A, CRELD2, TLE5, ZFP37, WASHC3, CLU, PRMT1, SEPTIN3, MAP1LC3C, MYOZ1, PCYT1B, LGI4, TDRD3, HPGDS, ZFYVE21, SDCBP, NTHL1, ZNF653, NMNAT3, ANKZF1, ST3GAL4, AIMP1, MYF6, TM9SF3, RAB3IL1,
CIDEA, EIF2D, MED24, AC007192.4, KCNK2, METTL9, HMGN5, AC002985.3, AGMO, TNNI1, LXN, SLC29A2, SPAG7, LRRC24, PTHLH, PTPRA, MIR1199, RXFP1, KIF7, CARMIL3, AQP11, FKBP8, FXYD6-FXYD2, XAB2, MAPKAPK2,
TFPT, CCDC124, MARK4, NPM2, LDB1, MYBPC2, MYL4, TCEAL9, TNNT2, BPIFB1, RP3-369A17.6, TNNT3, OPTN, RAB2A, COX7A2, PMF1-BGLAP, FXR2, GPX4, TMEM219, SLC6A9, PIWIL4, TBC1D9B, GET3, COPS2, PLEKHA7,
ACTR5, STARD3, CNGB1, NCAPH2, RABAC1, PSAP, PMM1, CCDC154, PACSIN3, ATP5MF-PTCD1, PRKN, FGF7, ZDHHC1, SPSB4, RCAN2, DCTN2, MPP2, DAZAP1, CTD-2369P2.10, ATOX1, SNRPD2, TFAP2E, RP11-762I7.5, ZBTB17, CCDC61,
SORCS1, COLEC11, NKD2, CCDC136, THYN1, BSPRY, LMTK3, PALM2AKAP2, RANGAP1, CHD3, MEIS3, YBX3, SMIM5, HCN2, CAST, OVGP1, GUK1, CTSF, RRBP1, CHURC1-FNTB, SUGP1, RAP1A, DRC10, SCNN1D, CTNNAL1,
ENOX1, TMEM132C, STMN2, PRCC, PTN, DDX24, ADAMTSL5, KRABD3, SOX13, HTRA1, PTPN23, MTA2, ZNF517, PTPRS, THPO, ZNF572, LRRC56, FOLR2, SOX9, TRIM9, DNTTIP1, TOM1L1, L1CAM, VIT, COX7A1,
NRAP, PPP1R12C, CABYR, CTHRC1, NOP10, MAP3K3, BEX1, SFTPA1, SCG5, HNRNPUL2-BSCL2, PNPLA4, LOC102724594, ILDR1, ZDHHC7, GRIN2C, EPS8L1, ATP6V0C, PTS, CACNA1G, FGF1, TRIM28, IFT122, RGS11, DYRK4, LPCAT4

Transcription factor: EBF4 (EBF transcription factor 4)
